metanephric cortex development
Canis lupus familiaris, Gene Ontology annotations

The process whose specific outcome is the progression of the metanephric cortex over time, from its formation to the mature structure. The metanephric cortex is the outer region of the metanephros.

Identifier: GO:0072214
Parent terms: is a mesenchyme development; is a renal cortex development; part of metanephros development
Aspect: biological process
Evidence codes: IEA electronic annotation

Genes annotated directly (1):
- PKD2 (polycystin 2, transient receptor potential cation channel): involved in, IEA
